Organism: Homo sapiens
Source: Harmonizome dataset DISEASES Text-mining Gene-Disease Association Evidence Scores
Set type: disease
Association: gene-disease associations from automated text-mining of biomedical literature
Measurement: association by text-mining

Genes (108):
- IGH (immunoglobulin heavy locus)
- CD5 (CD5 molecule)
- TMEM209 (transmembrane protein 209)
- IGHV5-51 (immunoglobulin heavy variable 5-51)
- IGHV3-64 (immunoglobulin heavy variable 3-64)
- IGHV4-34 (immunoglobulin heavy variable 4-34)
- MAP3K14 (mitogen-activated protein kinase kinase kinase 14)
- ITGAE (integrin subunit alpha E)
- IGKV3-15 (immunoglobulin kappa variable 3-15)
- CD19 (CD19 molecule)
- CCND1 (cyclin D1)
- COPG2 (coat protein complex I subunit gamma 2)
- PLA2G4D (phospholipase A2 group IVD)
- CARD11 (caspase recruitment domain family member 11)
- IGHV3-74 (immunoglobulin heavy variable 3-74)
- CD79B (CD79b molecule)
- IGHV3-7 (immunoglobulin heavy variable 3-7)
- AMOTL1 (angiomotin like 1)
- NOTCH2 (notch receptor 2)
- SPEN (spen family transcriptional repressor)
- GNG11 (G protein subunit gamma 11)
- BCL6 (BCL6 transcription repressor)
- OCIAD1 (OCIA domain containing 1)
- RBM15 (RNA binding motif protein 15)
- CD22 (CD22 molecule)
- IGKV1-39 (immunoglobulin kappa variable 1-39)
- IGHV1-2 (immunoglobulin heavy variable 1-2)
- TCL1A (TCL1 family AKT coactivator A)
- NOTCH2NLA (notch 2 N-terminal like A)
- ZC3HC1 (zinc finger C3HC-type containing 1)
- PCDH9 (protocadherin 9)
- MYD88 (MYD88 innate immune signal transduction adaptor)
- SOX11 (SRY-box transcription factor 11)
- CELSR1 (cadherin EGF LAG seven-pass G-type receptor 1)
- LPXN (leupaxin)
- MALT1 (MALT1 paracaspase)
- BIRC3 (baculoviral IAP repeat containing 3)
- TP53 (tumor protein p53)
- FBXO11 (F-box protein 11)
- CLLU1 (chronic lymphocytic leukemia up-regulated 1)
- DTX1 (deltex E3 ubiquitin ligase 1)
- FAT4 (FAT atypical cadherin 4)
- SND1 (staphylococcal nuclease and tudor domain containing 1)
- IGHV1-69 (immunoglobulin heavy variable 1-69)
- IGKV1D-42 (immunoglobulin kappa variable 1D-42 (non-functional))
- IGHV4-39 (immunoglobulin heavy variable 4-39)
- CD27 (CD27 molecule)
- TFDP1 (transcription factor Dp-1)
- DDX6 (DEAD-box helicase 6)
- CALU (calumenin)
- TRRAP (transformation/transcription domain associated protein)
- MNDA (myeloid cell nuclear differentiation antigen)
- IGHV3-9 (immunoglobulin heavy variable 3-9)
- SERPINA9 (serpin family A member 9)
- PAX5 (paired box 5)
- TRAF3 (TNF receptor associated factor 3)
- TRAF5 (TNF receptor associated factor 5)
- MIR26B (microRNA 26b)
- BCR (BCR activator of RhoGEF and GTPase)
- IGKV3-20 (immunoglobulin kappa variable 3-20)
- IRF5 (interferon regulatory factor 5)
- TNFAIP3 (TNF alpha induced protein 3)
- NFKB2 (nuclear factor kappa B subunit 2)
- CD81 (CD81 molecule)
- MIR27B (microRNA 27b)
- PAX2 (paired box 2)
- CDK6 (cyclin dependent kinase 6)
- CBFA2T3 (CBFA2/RUNX1 partner transcriptional co-repressor 3)
- PRKCA (protein kinase C alpha)
- CLPTM1L (CLPTM1 like)
- CD72 (CD72 molecule)
- SEMG1 (semenogelin 1)
- ANXA1 (annexin A1)
- CD38 (CD38 molecule)
- TNIP1 (TNFAIP3 interacting protein 1)
- MIR100 (microRNA 100)
- KMT2B (lysine methyltransferase 2B)
- SETX (senataxin)
- RAD51C (RAD51 paralog C)
- HYLS1 (HYLS1 centriolar and ciliogenesis associated)
- MIB1 (MIB E3 ubiquitin protein ligase 1)
- CUL1 (cullin 1)
- BCL2 (BCL2 apoptosis regulator)
- MIR21 (microRNA 21)
- CD200 (CD200 molecule)
- CDK7 (cyclin dependent kinase 7)
- FOXP1 (forkhead box P1)
- CAV2 (caveolin 2)
- CXCR3 (C-X-C motif chemokine receptor 3)
- CXCL9 (C-X-C motif chemokine ligand 9)
- MIR223 (microRNA 223)
- CD40 (CD40 molecule)
- EP300 (EP300 lysine acetyltransferase)
- BCL3 (BCL3 transcription coactivator)
- USH2A (usherin)
- SLC35B2 (solute carrier family 35 member B2)
- JUND (JunD proto-oncogene, AP-1 transcription factor subunit)
- NOTCH1 (notch receptor 1)
- SELPLG (selectin P ligand)
- ICAM3 (intercellular adhesion molecule 3)
- MIR145 (microRNA 145)
- CXCR5 (C-X-C motif chemokine receptor 5)
- MIR146A (microRNA 146a)
- AICDA (activation induced cytidine deaminase)
- C1S (complement C1s)
- SERPING1 (serpin family G member 1)
- FBL (fibrillarin rRNA 2'-O-methyltransferase)
- CREBBP (CREB binding lysine acetyltransferase)

Set: splenic marginal zone lymphoma
A marginal zone B-cell lymphocyte located_in the spleen comprised of B-cells in place of white pulp. (Human Disease Ontology, DOID_0050750)
